Organism: Homo sapiens
Source: Human Phenotype Ontology gene annotations

Genes with this phenotype in their diseases (5):
- PLXND1 (plexin D1): Common arterial trunk (ORPHA:3384, occasional)
- CDKN1B (cyclin dependent kinase inhibitor 1B): Multiple endocrine neoplasia type 1 (ORPHA:652, frequent)
- MEN1 (menin 1): Multiple endocrine neoplasia type 1 (ORPHA:652, frequent)
- ABCD1 (ATP binding cassette subfamily D member 1): Adrenomyeloneuropathy (ORPHA:139399, frequent)
- CDKN2B (cyclin dependent kinase inhibitor 2B): Multiple endocrine neoplasia type 1 (ORPHA:652, frequent)

Further genes annotated to more specific terms (3):
GK, PRKAR1A, PDE11A

Phenotype: Adrenocortical abnormality
Identifier: HP:0000849
Parent terms: is a Abnormal adrenal morphology
Child terms with annotated genes: Pigmented micronodular adrenocortical disease (2); Adrenocortical hypoplasia (1)
